Gene set: SYT12 PATHWAY
Species: Homo sapiens
Database: Enrichr library Enrichr Users Contributed Lists 2020
Set type: gene lists contributed by users
Resource: https://maayanlab.cloud/Enrichr

Genes (349):
ABCA4, ABR, ACACA, ACAN, ACOT1, ACOT2, ACSM2A, ACSM2B, ACTR1A, ADAM23, ADAMTS19, ADGRL4, AKAP13, AKAP5, ALKBH8, ALOX5, AMPH, ANKRD40, ANKRD55, AP3B2, APIP, ARC, ARHGAP21, ARL11, ARMH3,
ATAT1, ATOH8, ATP7A, ATXN7, BAZ2B, BBS2, BCCIP, BCL9L, BECN1, BUD23, C8B, CAMTA1, CASKIN1, CCNB3, CCT7, CDH26, CELA2A, CELA2B, CELA3A, CELA3B, CEMIP2, CFAP299, CFAP61, CHD7, CHST9,
CIMAP2, CLCNKA, CLCNKB, CLDN14, CMTM1, COBL, COL4A1, COL5A2, CPT1B, CRISPLD1, CSMD1, CTRB1, CTRB2, CYP11B1, CYP11B2, CYP2C18, CYP2C19, CYP2C9, DCHS1, DCTN4, DCTN5, DCUN1D1, DENND4B, DEPDC7, DGKG,
DIO2, DIP2C, DLGAP2, DLL1, DNAH11, DNAJB13, DNAJC9, DOCK9, DSG4, EDIL3, EGR3, EMC8, EPHA5, EPHB6, EPYC, ERICH3, ESM1, ETNPPL, FAM234A, FAM47A, FAM47B, FAM47C, FAM47DP, FAT1, FBN2,
FBXO47, FCGBP, FGB, FGF2, FGF20, FGL2, FHOD3, FKBP14, FLYWCH2, FRAS1, FRMPD2, FRMPD2B, FRY, FSIP1, GABRG2, GALC, GBP1, GBP2, GBP3, GBP4, GBP7, GFRA1, GJB5, GPR101, GPR135,
GPR156, GPR35, GPS2, GRID1, GRIN2D, GRM8, HBA1, HBA2, HCRTR2, HERC1, HIP1R, HLA-DOA, HMCN1, HS3ST6, HSD3B1, HSD3B2, IFT70A, IFT70B, IGFBPL1, IGFLR1, IL20, IL36RN, ING3, INKA2, IP6K1,
IQCE, ISLR, ITIH2, KAT6B, KCNC4, KCNG1, KCNH1, KCNIP2, KCNK10, KCTD5, KCTD6, KDM3A, KIAA1210, KIF13A, KLHL6, KRT9, KRTAP11-1, LARP4B, LCE3A, LCE3B, LCE3C, LCE3D, LCE3E, LELP1, LETMD1,
LONRF3, LRIT2, LRRC56, LRRIQ3, MAMLD1, MAPK4, MBNL2, MEN1, MGAT4C, MICAL3, MIXL1, MNDA, MOCS2, MSRA, MT1X, MT2A, MUC17, MYH2, MYH7, MYO3B, MYOM3, NCAM1, NFE2L1, NFIL3, NID1,
NLRP3, NNMT, NOTCH4, NPM3, NR1H2, NRSN1, NUF2, NUFIP1, NYNRIN, OBSCN, OGN, OPN5, OR1E1, OR1E3, OR2K2, OR2M2, OR2M3, OR2M5, OR2M7, OR4K2, OR51Q1, OSGEPL1, PAG1, PARP8, PCBD2,
PDZD9, PEX16, PFKM, PGLS, PIK3R3, PIK3R5, PIP4K2A, PKD2L2, PKNOX2, PLPPR4, PLXNA4, POLE, POM121L12, POP1, PPFIA2, PPP1CA, PPP1R18, PPP3R2, PPP4R3A, PRDM5, PREX1, PRG2, PRPSAP2, PRUNE2, PTH2R,
PTPRF, PUM3, PYHIN1, PZP, RAD54B, RALGPS2, RAPGEF2, RBM10, RDH16, RFC1, RGS22, RICTOR, RIPOR2, ROBO4, ROR2, RRH, RSPO2, RTF1, RUBCN, RXFP4, S1PR2, SCN11A, SCN9A, SETD7, SGK2,
SHTN1, SLC17A9, SLC22A16, SLC22A6, SLC22A7, SLC25A42, SLC26A1, SLC2A9, SLC30A3, SLC7A8, SLC9A8, SLCO5A1, SLURP1, SMAD9, SNRPA, SNX13, SNX16, SORBS2, SPATS1, SPRR2A, SPRR2B, SPRR2D, SPRR2E, SPRR2F, SPRR2G,
SSU72, ST3GAL6, ST6GALNAC6, STAP1, STIMATE, SUPT7L, SYCP2L, SYT17, TARBP1, TCEAL5, TENM2, TENT2, TENT5C, TERF2IP, TEX2, TFPT, TLNRD1, TMEM200C, TMEM225, TMEM81, TMOD3, TNC, TNFRSF18, TNP2, TNPO3,
TNRC6A, TNS3, TPH2, TPRG1, TRIP10, TSPAN12, TSR2, UBAP2, UNC5C, URGCP, UTRN, VGF, VLDLR, VPS13C, WNT2, XPA, ZEB1, ZFAND2B, ZMYND11, ZMYND12, ZNF292, ZNF524, ZNRF1, ZPLD1
